Relations of Homo sapiens YAP1 in curated interaction databases, through Pathway Commons (part 2 of 2)

YAP1 interacts with PKLR (BioGRID) [PMID 31501420]; PKM (BioGRID) [PMID 31501420]; PKNOX2 (IntAct/BioGRID) [PMID 35044719]; PLEC (BioGRID) [PMID 26933062]; PLEKHA7 (IntAct) [PMID 28877994]; PLOD2 (BioGRID) [PMID 25796446]; PML (BioGRID) [PMID 19111660]; POLR1C (BioGRID) [PMID 35271311]; POLR2A (BioGRID) [PMID 9305852, 27684187, 30472188]; POTEE (BioGRID) [PMID 31501420]; POTEF (BioGRID) [PMID 31501420]; POTEI (BioGRID) [PMID 31501420]; POTEJ (BioGRID) [PMID 31501420]; POTEKP (BioGRID) [PMID 31501420]; POU3F2 (BioGRID) [PMID 29091762]; PPIA (BioGRID) [PMID 31501420]; PPID (BioGRID) [PMID 27684187]; PPP1CA (IntAct/DIP/BioGRID) [PMID 24255178, 24366813, 25751139, 25796446, 27684187]; PPP1CB (BioGRID) [PMID 30472188]; PPP1CC (BioGRID) [PMID 27684187, 30472188]; PPP2CA (BioGRID) [PMID 30472188]; PPP2R1A (BioGRID) [PMID 25796446]; PRDX1 (BioGRID) [PMID 22939629]; PRDX2 (BioGRID) [PMID 31501420]; PRDX3 (BioGRID) [PMID 31501420].
YAP1 interacts with PRDX6 (BioGRID) [PMID 25796446, 31501420]; PRKAA1 (IntAct/DIP) [PMID 25751139, 25751140]; PRKAB2 (BioGRID) [PMID 31900314]; PRKAG1 (IntAct/DIP) [PMID 25751139]; PRKD1 (IntAct/BioGRID) [PMID 27173435]; PRKDC (BioGRID) [PMID 31501420]; PRKN (BioGRID) [PMID 32863938]; PRMT3 (BioGRID) [PMID 22863883]; PRMT5 (BioGRID) [PMID 30472188]; PRPF8 (BioGRID) [PMID 25796446]; PRPH (BioGRID) [PMID 31501420]; PRR7 (IntAct/BioGRID) [PMID 35044719]; PRRG1 (BioGRID) [PMID 33961781]; PRRG2 (IntAct/DIP/BioGRID) [PMID 17502622, 23873930, 25283809]; PRRG4 (IntAct/BioGRID) [PMID 23873930, 26186194, 28514442, 33961781, 35044719, 37219487]; PSMA2 (BioGRID) [PMID 27684187]; PSMA4 (BioGRID) [PMID 27684187, 31501420]; PSMA5 (BioGRID) [PMID 25796446]; PSMB4 (BioGRID) [PMID 25796446, 27684187]; PSMB5 (BioGRID) [PMID 35149670]; PSMC2 (BioGRID) [PMID 25796446]; PSMC3 (BioGRID) [PMID 27684187]; PSMC5 (BioGRID) [PMID 25796446, 27684187]; PSMC6 (BioGRID) [PMID 25796446]; PSMD10 (BioGRID) [PMID 31678253].
YAP1 interacts with PSMD13 (BioGRID) [PMID 27684187]; PSMD2 (BioGRID) [PMID 25796446, 27684187]; PSMD6 (BioGRID) [PMID 25796446]; PTBP1 (BioGRID) [PMID 25796446]; PTCH1 (IntAct/BioGRID) [PMID 25283809]; PTEN (BioGRID) [PMID 30631154]; PTPN14 (IntAct/DIP/BioGRID) [PMID 22948661, 24255178, 24366813, 25283809, 25751139, 25796446 and 7 more]; PTPN21 (BioGRID) [PMID 27432908, 30472188]; RAB11A (IntAct) [PMID 28468127]; RAB1A (BioGRID) [PMID 31501420]; RACK1 (BioGRID) [PMID 27684187]; RAE1 (IntAct/BioGRID) [PMID 24255178]; RAI14 (BioGRID) [PMID 31501420]; RAN (BioGRID) [PMID 25796446, 31501420]; RAPGEF2 (IntAct/BioGRID) [PMID 24255178, 24366813, 30472188]; RAPGEF6 (IntAct/BioGRID) [PMID 24366813, 30472188]; RARA (BioGRID) [PMID 25796446]; RARG (BioGRID) [PMID 27325643]; RASSF7 (BioGRID) [PMID 30472188]; RASSF8 (IntAct/BioGRID) [PMID 24255178, 26933062, 27684187, 30472188]; RBBP4 (BioGRID) [PMID 30472188]; RBBP7 (BioGRID) [PMID 25796446]; RBCK1 (BioGRID) [PMID 36280829]; RBM10 (BioGRID) [PMID 25796446]; RBM14 (IntAct) [PMID 37219487].
YAP1 interacts with RBM39 (BioGRID) [PMID 30472188, 31501420]; RECQL5 (BioGRID) [PMID 30472188]; RELA (BioGRID) [PMID 35210364]; RHBDD2 (IntAct/BioGRID) [PMID 35044719]; RNF11 (IntAct/BioGRID) [PMID 35044719]; RNF187 (BioGRID) [PMID 32198343, 32896069]; RNF38 (IntAct/BioGRID) [PMID 35044719]; RNF4 (BioGRID) [PMID 31393050]; RP2 (BioGRID) [PMID 31501420]; RPA1 (BioGRID) [PMID 27684187, 31501420]; RPA2 (BioGRID) [PMID 27684187]; RPL10A (BioGRID) [PMID 25796446, 31501420]; RPL11 (BioGRID) [PMID 27684187, 31501420]; RPL12 (BioGRID) [PMID 27684187, 31501420]; RPL13 (BioGRID) [PMID 31501420]; RPL13A (BioGRID) [PMID 25796446]; RPL14 (BioGRID) [PMID 25796446, 31501420]; RPL15 (BioGRID) [PMID 25796446]; RPL17 (BioGRID) [PMID 25796446, 31501420]; RPL18 (BioGRID) [PMID 25796446, 27684187, 31501420]; RPL19 (BioGRID) [PMID 25796446]; RPL21 (BioGRID) [PMID 25796446, 31501420]; RPL23 (BioGRID) [PMID 31501420]; RPL23A (BioGRID) [PMID 31501420]; RPL24 (BioGRID) [PMID 25796446, 31501420].
YAP1 interacts with RPL27 (BioGRID) [PMID 27684187, 31501420]; RPL27A (BioGRID) [PMID 31501420]; RPL31 (BioGRID) [PMID 31501420]; RPL36 (BioGRID) [PMID 31501420]; RPL38 (BioGRID) [PMID 31501420]; RPL4 (BioGRID) [PMID 31501420]; RPL6 (BioGRID) [PMID 25796446, 31501420]; RPL7 (BioGRID) [PMID 27684187, 30472188, 31501420]; RPL7A (BioGRID) [PMID 25796446, 31501420]; RPL9 (BioGRID) [PMID 25796446]; RPL9P7 (BioGRID) [PMID 25796446]; RPL9P8 (BioGRID) [PMID 25796446]; RPLP0 (BioGRID) [PMID 27684187, 31501420]; RPLP0P6 (BioGRID) [PMID 31501420]; RPN1 (IntAct/BioGRID) [PMID 28877994, 31501420]; RPN2 (BioGRID) [PMID 31501420]; RPRD1B (IntAct) [PMID 28877994]; RPS10 (BioGRID) [PMID 31501420]; RPS13 (BioGRID) [PMID 31501420]; RPS14 (BioGRID) [PMID 27684187, 31501420]; RPS15A (BioGRID) [PMID 31501420]; RPS16 (BioGRID) [PMID 31501420]; RPS17 (BioGRID) [PMID 31501420]; RPS18 (BioGRID) [PMID 31501420]; RPS19 (BioGRID) [PMID 31501420].
YAP1 interacts with RPS2 (BioGRID) [PMID 31501420]; RPS23 (BioGRID) [PMID 31501420]; RPS24 (BioGRID) [PMID 31501420]; RPS25 (BioGRID) [PMID 31501420]; RPS26 (BioGRID) [PMID 31501420]; RPS28 (BioGRID) [PMID 27684187, 31501420]; RPS3 (BioGRID) [PMID 27684187, 31501420]; RPS3A (BioGRID) [PMID 31501420]; RPS4X (BioGRID) [PMID 25796446, 27684187, 31501420]; RPS5 (BioGRID) [PMID 31501420]; RPS6 (BioGRID) [PMID 25796446]; RPS7 (BioGRID) [PMID 27684187, 31501420]; RPS8 (BioGRID) [PMID 25796446, 31501420]; RPS9 (BioGRID) [PMID 31501420]; RPSA (IntAct/BioGRID) [PMID 28877994, 31501420]; RRBP1 (IntAct/BioGRID) [PMID 25796446, 28877994]; RRP1B (BioGRID) [PMID 27684187]; RSPRY1 (IntAct) [PMID 28877994]; RTF1 (BioGRID) [PMID 22863883]; RTN4 (BioGRID) [PMID 25796446, 27684187]; RUNX1 (IntAct/BioGRID/HPRD) [PMID 10228168, 18280240, 18701449, 25283809]; RUNX2 (IntAct/DIP/BioGRID/HPRD) [PMID 10228168, 25751140, 27684187, 31496812, 32220262]; RUNX3 (BioGRID) [PMID 10228168]; RUVBL1 (BioGRID) [PMID 27684187, 31501420]; S100P (BioGRID) [PMID 27684187].
YAP1 interacts with SAFB (IntAct) [PMID 28877994]; SAV1 (BioGRID) [PMID 30266805]; SCAMP3 (IntAct/BioGRID/HPRD) [PMID 19158374, 35044719]; SCAMP4 (IntAct/BioGRID) [PMID 35044719]; SCN1A (IntAct/BioGRID) [PMID 35044719]; SCRIB (IntAct) [PMID 29144123, 30126976]; SDC4 (IntAct) [PMID 28877994]; SEC13 (IntAct) [PMID 28877994]; SEC16A (BioGRID) [PMID 25796446]; SEC23A (IntAct) [PMID 28877994]; SEC23B (IntAct) [PMID 28877994]; SEC24C (IntAct) [PMID 28877994]; SEH1L (IntAct) [PMID 28877994]; SEMA7A (IntAct) [PMID 28877994]; SEPHS1 (IntAct) [PMID 28877994]; SEPTIN2 (IntAct/BioGRID) [PMID 25796446, 28877994]; SEPTIN7 (IntAct) [PMID 28877994]; SERPINH1 (IntAct) [PMID 28877994]; SET (IntAct) [PMID 28877994]; SETD1A (IntAct) [PMID 28877994]; SF1 (IntAct) [PMID 28877994]; SF3B3 (BioGRID) [PMID 25796446]; SFN (IntAct/BioGRID) [PMID 25670079, 25796446, 26933062, 27684187, 36931259]; SFPQ (IntAct) [PMID 28877994]; SFXN1 (BioGRID) [PMID 25796446].
YAP1 interacts with SGF29 (IntAct) [PMID 28877994]; SGTA (IntAct) [PMID 28877994]; SH3D21 (IntAct/BioGRID) [PMID 35044719]; SH3GL1 (IntAct) [PMID 28877994]; SH3KBP1 (IntAct) [PMID 28877994]; SHANK1 (IntAct) [PMID 29144123, 30126976]; SHARPIN (BioGRID) [PMID 31884247]; SHISA4 (IntAct/BioGRID) [PMID 35044719]; SHKBP1 (IntAct) [PMID 28877994]; SIAH1 (BioGRID) [PMID 35723276]; SIPA1L3 (IntAct/BioGRID) [PMID 27684187, 28877994]; SKP1 (BioGRID) [PMID 35723276]; SKP2 (BioGRID) [PMID 29891922]; SLBP (IntAct) [PMID 28877994]; SLC1A5 (BioGRID) [PMID 31501420]; SLC25A11 (BioGRID) [PMID 30472188]; SLC25A3 (BioGRID) [PMID 30472188]; SLC25A31 (BioGRID) [PMID 31501420]; SLC25A4 (BioGRID) [PMID 31501420]; SLC25A5 (BioGRID) [PMID 25796446, 31501420]; SLC25A6 (BioGRID) [PMID 31501420]; SLK (IntAct/BioGRID) [PMID 32707033]; SMAD1 (IntAct/BioGRID) [PMID 19914168, 21685363]; SMAD2 (BioGRID) [PMID 27292796]; SMAD3 (BioGRID) [PMID 19914168].
YAP1 interacts with SMAD5 (BioGRID) [PMID 19914168]; SMAD6 (BioGRID) [PMID 12118366]; SMAD7 (IntAct/DIP/BioGRID/HPRD) [PMID 12118366, 22921829, 25283809]; SMARCA2 (BioGRID) [PMID 27684187]; SMARCA4 (BioGRID) [PMID 25796446]; SMARCA5 (BioGRID) [PMID 27684187]; SMARCB1 (BioGRID) [PMID 30472188]; SMARCC1 (BioGRID) [PMID 27684187, 30472188]; SMARCC2 (BioGRID) [PMID 27684187]; SMARCD1 (IntAct/BioGRID) [PMID 24255178, 30472188]; SMARCE1 (BioGRID) [PMID 30472188]; SMN1 (IntAct) [PMID 28877994]; SMN2 (IntAct) [PMID 28877994]; SMTN (IntAct) [PMID 28877994]; SNAI1 (IntAct/BioGRID) [PMID 31827075, 34844926]; SND1 (BioGRID) [PMID 25796446]; SNHG29 (BioGRID) [PMID 31619268]; SNRNP200 (BioGRID) [PMID 30472188]; SNRNP70 (IntAct/BioGRID) [PMID 27684187, 28877994]; SNRPB (BioGRID) [PMID 25796446]; SNW1 (IntAct) [PMID 28877994]; SNX27 (BioGRID) [PMID 34315543]; SNX9 (IntAct) [PMID 28877994]; SOCS6 (IntAct) [PMID 25180228]; SORBS1 (IntAct) [PMID 28877994].
YAP1 interacts with SORBS2 (IntAct) [PMID 28877994]; SOX2 (IntAct/BioGRID) [PMID 35140242]; SPINDOC (BioGRID) [PMID 25796446]; SPINT1 (IntAct) [PMID 28877994]; SPTAN1 (IntAct/BioGRID) [PMID 27684187, 28877994, 31501420]; SPTBN1 (IntAct/BioGRID) [PMID 28877994, 31501420]; SPTBN2 (BioGRID) [PMID 31501420]; SQSTM1 (IntAct) [PMID 28877994]; SRC (IntAct) [PMID 28877994]; SRRM2 (IntAct/BioGRID) [PMID 27684187, 28877994]; SRRT (IntAct) [PMID 28877994]; SRSF2 (BioGRID) [PMID 22939629, 30472188]; SRSF6 (BioGRID) [PMID 25796446]; SRSF7 (BioGRID) [PMID 30472188]; SSR1 (IntAct) [PMID 28877994]; ST6GALNAC6 (BioGRID) [PMID 31619268]; STAG2 (IntAct) [PMID 29867216]; STAT1 (BioGRID) [PMID 22863883, 27684187]; STIP1 (BioGRID) [PMID 31501420]; STOML2 (IntAct) [PMID 28877994]; STON2 (IntAct) [PMID 28877994]; STUB1 (IntAct/BioGRID) [PMID 24366813, 31393050]; SULT1A1 (BioGRID) [PMID 22939629]; SUMO1 (BioGRID) [PMID 19111660]; SUMO3 (BioGRID) [PMID 30472188].
YAP1 interacts with SUN2 (BioGRID) [PMID 25796446]; SUPT16H (BioGRID) [PMID 25796446]; SV2B (BioGRID) [PMID 25796446]; SYNCRIP (BioGRID) [PMID 27684187, 31501420]; TAB1 (BioGRID) [PMID 30472188]; TAB3 (BioGRID) [PMID 30472188]; TAFAZZIN (BioGRID) [PMID 28346439]; TARS1 (BioGRID) [PMID 31501420]; TBK1 (BioGRID) [PMID 28346439]; TBX5 (IntAct) [PMID 23245941]; TBXT (IntAct/BioGRID) [PMID 35140242]; TCP1 (BioGRID) [PMID 31501420]; TEAD1 (IntAct/DIP/BioGRID/HPRD) [PMID 11358867, 22863277, 24255178, 24581491, 24882516, 25751139 and 14 more]; TEAD2 (IntAct/DIP/BioGRID/HPRD) [PMID 11358867, 20368466, 25751139, 25973055, 26578655, 28205554 and 4 more]; TEAD3 (IntAct/DIP/BioGRID/HPRD) [PMID 11358867, 24255178, 24366813, 25751139, 25796446, 26933062 and 3 more]; TEAD4 (IntAct/DIP/BioGRID/HPRD) [PMID 11358867, 24525233, 25751139, 25751140, 25796446, 26186194 and 9 more]; TFCP2 (BioGRID) [PMID 29091762, 31501420]; TGFB1I1 (IntAct) [PMID 37219487]; TGM1 (BioGRID) [PMID 33961781]; TGM2 (BioGRID) [PMID 25796446]; THBS1 (BioGRID) [PMID 25796446]; THUMPD1 (BioGRID) [PMID 22939629]; THUMPD3-AS1 (BioGRID) [PMID 31619268]; TIPARP (BioGRID) [PMID 35439318]; TJP1 (BioGRID) [PMID 27684187].
YAP1 interacts with TJP2 (IntAct/BioGRID) [PMID 24255178, 34079125]; TK1 (BioGRID) [PMID 25796446]; TKT (BioGRID) [PMID 31501420]; TMEM109 (BioGRID) [PMID 31501420]; TMEM139 (IntAct/BioGRID) [PMID 35044719]; TMEM151B (IntAct/BioGRID) [PMID 35044719]; TMEM252 (IntAct/BioGRID) [PMID 35044719]; TMEM59L (IntAct/BioGRID) [PMID 35044719]; TMEM61 (IntAct/BioGRID) [PMID 35044719]; TMEM92 (IntAct/BioGRID) [PMID 35044719]; TMOD3 (BioGRID) [PMID 31501420]; TMPO (BioGRID) [PMID 25796446, 30472188]; TNRC18 (IntAct/BioGRID) [PMID 35044719]; TOLLIP (BioGRID) [PMID 27684187]; TOM1 (BioGRID) [PMID 22863883]; TP53 (BioGRID) [PMID 31501420]; TP53BP2 (IntAct/DIP/BioGRID) [PMID 10358088, 11278422, 24255178, 24366813, 25436413, 25751139 and 5 more]; TP63 (IntAct/BioGRID) [PMID 11278685, 27780825, 35044719]; TP73 (BIND/IntAct/BioGRID/HPRD) [PMID 11278685, 15893728, 17110958, 18280240, 18640976, 19111660 and 5 more]; TPI1 (BioGRID) [PMID 31501420]; TPM1 (BioGRID) [PMID 31501420]; TPM2 (BioGRID) [PMID 31501420]; TRAF2 (BioGRID) [PMID 33961781]; TRAF6 (BioGRID) [PMID 32755583]; TRAP1 (BioGRID) [PMID 31501420].
YAP1 interacts with TRAPPC10 (BioGRID) [PMID 27684187]; TRERF1 (IntAct/BioGRID) [PMID 35044719, 37219487]; TRIM11 (BioGRID) [PMID 33613102]; TRIM37 (BioGRID) [PMID 32916597]; TRIM67 (BioGRID) [PMID 36215168]; TRIOBP (BioGRID) [PMID 30472188]; TRIP6 (IntAct/BioGRID) [PMID 25796446, 35044719]; TSNAX (BioGRID) [PMID 22863883]; TSPYL2 (IntAct/BioGRID) [PMID 35044719]; TSR1 (BioGRID) [PMID 25796446]; TTC9C (BioGRID) [PMID 22939629]; TTYH3 (IntAct/BioGRID) [PMID 35044719]; TUBA1A (BioGRID) [PMID 31501420]; TUBA1B (BioGRID) [PMID 31501420]; TUBA1C (BioGRID) [PMID 31501420]; TUBA3C (BioGRID) [PMID 31501420]; TUBA3E (BioGRID) [PMID 31501420]; TUBA4A (BioGRID) [PMID 31501420]; TUBA4B (BioGRID) [PMID 31501420]; TUBA8 (BioGRID) [PMID 31501420]; TUBAL3 (BioGRID) [PMID 31501420]; TUBB (BioGRID) [PMID 25796446, 31501420]; TUBB1 (BioGRID) [PMID 31501420]; TUBB2A (BioGRID) [PMID 31501420]; TUBB3 (BioGRID) [PMID 31501420].
YAP1 interacts with TUBB4A (BioGRID) [PMID 31501420]; TUBB4B (BioGRID) [PMID 31501420]; TUBB6 (BioGRID) [PMID 25796446, 31501420]; TUBB8 (BioGRID) [PMID 31501420]; TUFM (BioGRID) [PMID 31501420]; TULP4 (BioGRID) [PMID 27684187, 30472188]; TWF1 (BioGRID) [PMID 25796446]; TXN (BioGRID) [PMID 31501420]; UACA (BioGRID) [PMID 30472188]; UBA1 (BioGRID) [PMID 31501420]; UBA2 (BioGRID) [PMID 22939629]; UBAP2L (BioGRID) [PMID 30472188]; UBE2C (BioGRID) [PMID 22939629]; UBE2D1 (BioGRID) [PMID 22939629]; UBE2L3 (BioGRID) [PMID 22939629]; UBQLN1 (BioGRID) [PMID 27684187]; UBQLN2 (BioGRID) [PMID 22939629]; UBTD1 (BioGRID) [PMID 30804013, 32483419]; UBXN7 (BioGRID) [PMID 22939629]; UCHL3 (BioGRID) [PMID 22939629]; UFM1 (BioGRID) [PMID 22939629]; UHRF1 (BioGRID) [PMID 36537722]; UNK (BioGRID) [PMID 22939629]; UPF1 (BioGRID) [PMID 25796446]; UQCRC2 (BioGRID) [PMID 25796446].
YAP1 interacts with USP10 (BioGRID) [PMID 29891922, 31511647, 32217697]; USP14 (BioGRID) [PMID 27684187]; USP15 (BioGRID) [PMID 25796446, 36635430]; USP22 (BioGRID) [PMID 33777217]; USP47 (BioGRID) [PMID 29891922]; USP9X (BioGRID) [PMID 22939629, 26598551, 29449692]; UVRAG (IntAct/BioGRID) [PMID 35044719, 37219487]; VASP (BioGRID) [PMID 34079125]; VCP (BioGRID) [PMID 25796446, 27684187, 31501420]; VGLL4 (IntAct) [PMID 24525233]; VHL (BioGRID) [PMID 35937460]; VIM (BioGRID) [PMID 31501420]; VPS25 (BioGRID) [PMID 22939629]; VPS4B (BioGRID) [PMID 22939629]; WASL (BioGRID) [PMID 27684187]; WBP1 (IntAct/BioGRID/HPRD) [PMID 7644498, 11604498, 25283809, 35044719]; WBP2 (IntAct/DIP/BioGRID/HPRD) [PMID 7644498, 24255178, 24366813, 25283809, 25751139, 26933062 and 3 more]; WDR1 (BioGRID) [PMID 25796446]; WDR5 (BioGRID) [PMID 27684187, 30472188]; WDR6 (BioGRID) [PMID 31501420]; WDR70 (BioGRID) [PMID 24981860]; WHAMMP3 (BioGRID) [PMID 33961781]; WIF1 (BioGRID) [PMID 33961781]; WT1 (IntAct/BioGRID) [PMID 35044719]; WWC1 (BioGRID) [PMID 27684187, 33961781].
YAP1 interacts with WWC2 (BioGRID) [PMID 30472188]; WWC3 (BioGRID) [PMID 25796446, 27684187]; WWP1 (BioGRID) [PMID 31393050, 34404733]; WWTR1 (IntAct) [PMID 24976009]; XPO1 (BioGRID) [PMID 26673895, 27684187]; XRCC5 (BioGRID) [PMID 25796446]; XRCC6 (BioGRID) [PMID 25796446, 27684187, 31501420]; XRN2 (BioGRID) [PMID 25796446]; YBX1 (BioGRID) [PMID 25796446, 31501420]; YES1 (IntAct/BioGRID) [PMID 23245941, 31501420]; YOD1 (BioGRID) [PMID 29891922]; YWHAB (IntAct/DIP/BioGRID) [PMID 17974916, 19439659, 20048001, 24255178, 24366813, 25796446 and 7 more]; YWHAE (IntAct/DIP/BioGRID) [PMID 24255178, 24366813, 25751139, 25796446, 26933062, 27684187 and 3 more]; YWHAG (IntAct/BioGRID/HPRD) [PMID 15324660, 17353931, 24255178, 24366813, 25796446, 27684187 and 5 more]; YWHAH (IntAct/DIP/BioGRID) [PMID 24255178, 24366813, 25751139, 25796446, 26933062, 27684187 and 5 more]; YWHAQ (IntAct/BioGRID/HPRD) [PMID 12535517, 15161933, 22863277, 24255178, 24366813, 25796446 and 7 more]; YWHAZ (IntAct/BioGRID) [PMID 15161933, 24255178, 25670079, 26578655, 27684187, 28205554 and 5 more]; ZFYVE19 (BioGRID) [PMID 22939629]; ZPR1 (BioGRID) [PMID 22939629]; ZYX (BioGRID) [PMID 25796446].
YAP1 is in a complex with AXIN1 (CORUM) [PMID 27046831]; CTNNB1 (CORUM) [PMID 23245941, 27046831]; SETD7 (CORUM) [PMID 27046831]; TBX5 (CORUM) [PMID 23245941]; TEAD1 (IntAct) [PMID 14681455]; WWTR1 (CORUM) [PMID 16332960].